Organism: Bos taurus
Source: Gene Ontology annotations
Aspect: biological process
Evidence codes: IBA biological aspect of ancestor

Genes annotated directly (1):
- AP3D1 (adaptor related protein complex 3 subunit delta 1): involved in, IBA

GO term: neurotransmitter receptor transport, postsynaptic endosome to lysosome
The directed movement of neurotransmitter receptor from the postsynaptic endosome in tranpsort vesicles to the lysosome for degradation.
Identifier: GO:0098943
Parent terms: is a intracellular protein transport; is a endosome to lysosome transport; is a protein localization to lysosome; is a establishment of protein localization to vacuole; is a neurotransmitter receptor transport
